solute:inorganic anion antiporter activity
Candida parapsilosis CDC317, Gene Ontology annotations

Enables the transfer of a solute or solutes from one side of a membrane to the other according to the reaction: inorganic anion(out) + solute(in) = inorganic anion (in) + solute(out).

Identifier: GO:0005452
Synonyms: inorganic anion exchanger activity
Parent terms: is a antiporter activity
Aspect: molecular function
Evidence codes: IEA electronic annotation

Genes annotated directly (1):
- CPAR2_500760 (uncharacterized protein): enables, IEA
